# Curry-Jones syndrome ORPHA:1553

Organism: Homo sapiens
Source: Enrichr library Orphanet Augmented 2021
Set type: genes associated with a disease
Resource: http://www.orphadata.org/

Genes (101):
- AADAT (aminoadipate aminotransferase)
- ADAMTS7 (ADAM metallopeptidase with thrombospondin type 1 motif 7)
- ADCY6 (adenylate cyclase 6)
- ADGRA3 (adhesion G protein-coupled receptor A3)
- ADGRL2 (adhesion G protein-coupled receptor L2)
- AMOTL2 (angiomotin like 2)
- ANTXR1 (ANTXR cell adhesion molecule 1)
- ARHGEF17 (Rho guanine nucleotide exchange factor 17)
- ARHGEF25 (Rho guanine nucleotide exchange factor 25)
- B4GALT2 (beta-1,4-galactosyltransferase 2)
- CASKIN2 (CASK interacting protein 2)
- CD276 (CD276 molecule)
- CDH2 (cadherin 2)
- CHST3 (carbohydrate sulfotransferase 3)
- CNN3 (calponin 3)
- COL4A1 (collagen type IV alpha 1 chain)
- COL4A2 (collagen type IV alpha 2 chain)
- COL5A2 (collagen type V alpha 2 chain)
- COL6A1 (collagen type VI alpha 1 chain)
- CPE (carboxypeptidase E)
- CRMP1 (collapsin response mediator protein 1)
- DAB2IP (DAB2 interacting protein)
- DPYSL3 (dihydropyrimidinase like 3)
- DZIP1 (DAZ interacting zinc finger protein 1)
- EFNB3 (ephrin B3)
- ENAH (ENAH actin regulator)
- FBXL7 (F-box and leucine rich repeat protein 7)
- FERMT2 (FERM domain containing kindlin 2)
- FGFR1 (fibroblast growth factor receptor 1)
- FKBP10 (FKBP prolyl isomerase 10)
- FLNC (filamin C)
- FNDC4 (fibronectin type III domain containing 4)
- FSTL1 (follistatin like 1)
- FZD7 (frizzled class receptor 7)
- GJA1 (gap junction protein alpha 1)
- GLI2 (GLI family zinc finger 2)
- GPC1 (glypican 1)
- GPC6 (glypican 6)
- GPR161 (G protein-coupled receptor 161)
- GPRC5B (G protein-coupled receptor class C group 5 member B)
- GSTA4 (glutathione S-transferase alpha 4)
- ID4 (inhibitor of DNA binding 4)
- IGDCC4 (immunoglobulin superfamily DCC subclass member 4)
- KIF7 (kinesin family member 7)
- KIRREL1 (kirre like nephrin family adhesion molecule 1)
- LAMC1 (laminin subunit gamma 1)
- LRCH2 (leucine rich repeats and calponin homology domain containing 2)
- LRIG3 (leucine rich repeats and immunoglobulin like domains 3)
- LRP4 (LDL receptor related protein 4)
- LRP6 (LDL receptor related protein 6)
- MAGED1 (MAGE family member D1)
- MAGED4 (MAGE family member D4)
- MAGED4B (MAGE family member D4B)
- MEGF8 (multiple EGF like domains 8)
- MEX3A (mex-3 RNA binding family member A)
- MFAP2 (microfibril associated protein 2)
- MID1 (midline 1)
- MMP2 (matrix metallopeptidase 2)
- MOCS1 (molybdenum cofactor synthesis 1)
- MPDZ (multiple PDZ domain crumbs cell polarity complex component)
- MYH10 (myosin heavy chain 10)
- NES (nestin)
- NFATC4 (nuclear factor of activated T cells 4)
- NINL (ninein like)
- NLGN2 (neuroligin 2)
- NXN (nucleoredoxin)
- NYNRIN (NYN domain and retroviral integrase containing)
- OBSL1 (obscurin like cytoskeletal adaptor 1)
- P3H3 (prolyl 3-hydroxylase 3)
- PCDH18 (protocadherin 18)
- PCDHGC3 (protocadherin gamma subfamily C, 3)
- PCGF2 (polycomb group ring finger 2)
- PKDCC (protein kinase domain containing, cytoplasmic)
- PLS3 (plastin 3)
- PLXNB1 (plexin B1)
- PTPN21 (protein tyrosine phosphatase non-receptor type 21)
- PTPRF (protein tyrosine phosphatase receptor type F)
- PTPRG (protein tyrosine phosphatase receptor type G)
- RAMP2 (receptor activity modifying protein 2)
- RBFOX2 (RNA binding fox-1 homolog 2)
- RTKN (rhotekin)
- SALL1 (spalt like transcription factor 1)
- SCARA3 (scavenger receptor class A member 3)
- SFRP1 (secreted frizzled related protein 1)
- SH3PXD2B (SH3 and PX domains 2B)
- SHC2 (SHC adaptor protein 2)
- SMARCA1 (SNF2 related chromatin remodeling ATPase 1)
- SMO (smoothened, frizzled class receptor)
- SYDE1 (synapse defective Rho GTPase activating protein 1)
- TBC1D16 (TBC1 domain family member 16)
- TEAD2 (TEA domain transcription factor 2)
- TMEM47 (transmembrane protein 47)
- TMEM98 (transmembrane protein 98)
- TRO (trophinin)
- TSPAN11 (tetraspanin 11)
- TUB (TUB bipartite transcription factor)
- TUBB2B (tubulin beta 2B class IIb)
- UCHL1 (ubiquitin C-terminal hydrolase L1)
- VANGL2 (VANGL planar cell polarity protein 2)
- YAP1 (Yes1 associated transcriptional regulator)
- ZNF423 (zinc finger protein 423)
